# Stem cell, Intestinal crypt

Organism: Mus musculus
Source: CellMarker 2.0
Tissue: Intestinal crypt
Condition: normal

Marker genes (4):
- Axin2 (axin 2): experiment (PMID 35190527)
- Cd44 (CD44 antigen): experiment (PMID 35190527)
- Lgr5 (leucine rich repeat containing G protein coupled receptor 5): experiment (PMID 35190527)
- Sox9 (SRY (sex determining region Y)-box 9): experiment (PMID 35190527)

Cell Ontology: CL:0000034
Papers: Wnt signaling is boosted during intestinal regeneration by a CD44-positive feedback loop. Cell death & disease 2022 (PMID 35190527)
